GO term: regulation of cytokinesis
Species: Danio rerio
Database: Gene Ontology annotations
Description: Any process that modulates the frequency, rate or extent of the division of the cytoplasm of a cell and its separation into two daughter cells.
Identifier: GO:0032465
Synonyms: regulation of cell cycle cytokinesis
Parent terms: is a regulation of cell cycle process; is a regulation of cell division
Regulates: regulates cytokinesis
Child terms with annotated genes: negative regulation of cytokinesis (4); positive regulation of cytokinesis (5); regulation of mitotic cytokinesis (2)
Aspect: biological process
Evidence codes: IBA biological aspect of ancestor; IEA electronic annotation; IMP mutant phenotype; ISS sequence or structural similarity

Genes annotated directly (12):
- rab11fip4a (RAB11 family interacting protein 4 (class II) a): involved in, ISS; IBA
- ikbkb (inhibitor of nuclear factor kappa B kinase subunit beta): acts upstream of or within, IMP PMID:28808254
- aurkb (aurora kinase B): involved in, IBA
- rab11fip4b (RAB11 family interacting protein 4 (class II) b): involved in, ISS; IBA
- rab11fip3 (RAB11 family interacting protein 3 (class II)): involved in, ISS; IBA
- rab25a (RAB25, member RAS oncogene family a): acts upstream of or within, IMP PMID:33755014
- klhl13 (kelch like family member 13): involved in, IEA
- birc6 (baculoviral IAP repeat containing 6): involved in, IEA
- si:rp71-68n21.9 (si:rp71-68n21.9): involved in, IBA
- klhl21 (kelch like family member 21): involved in, ISS
- entr1 (endosome associated trafficking regulator 1): involved in, IBA
- cp110 (centriolar coiled-coil protein 110): involved in, IEA

Further genes annotated to more specific terms (9):
map9, cspp1a, e2f7, chmp4bb, cdc14ab, ankrd53, cdc14b, e2f8, cspp1b
